Organism: Nakaseomyces glabratus CBS 138
Source: Gene Ontology annotations
Aspect: cellular component
Evidence codes: IEA electronic annotation

Genes annotated directly (1):
- KAR2 (Hsp70 family ATPase KAR2): located in, IEA

GO term: perinuclear endoplasmic reticulum lumen
The volume enclosed by the membranes of the perinuclear endoplasmic reticulum.
Identifier: GO:0099020
Parent terms: is a endoplasmic reticulum lumen; part of perinuclear endoplasmic reticulum
